GO term: cytoplasmic side of nuclear pore
Species: Sus scrofa
Database: Gene Ontology annotations
Description: The side of the nuclear pore complex (NPC) that faces the cytoplasm.
Identifier: GO:1990876
Synonyms: cytoplasmic side of NPC; cytoplasmic side of nuclear pore complex; cytoplasmic side of nucleopore
Parent terms: is a cellular anatomical structure; part of nuclear pore
Aspect: cellular component
Evidence codes: IEA electronic annotation

Genes annotated directly (1):
- NUP214 (nucleoporin 214): located in, IEA
